Organism: Homo sapiens
Source: Enrichr library lncHUB lncRNA Co-Expression
Set type: genes whose expression correlates most with the named gene across public RNA-seq samples
Resource: https://amp.pharm.mssm.edu/lnchub/

Genes (100):
- ADGRE2 (adhesion G protein-coupled receptor E2)
- ARL17A (ARF like GTPase 17A)
- ARMH1 (armadillo like helical domain containing 1)
- ARRDC5 (arrestin domain containing 5)
- ATG16L2 (autophagy related 16 like 2)
- ATP6V0A2 (ATPase H+ transporting V0 subunit a2)
- BAHCC1 (BAH domain and coiled-coil containing 1)
- BIN2 (bridging integrator 2)
- BTBD18 (BTB domain containing 18)
- BTK (Bruton tyrosine kinase)
- C11orf21 (chromosome 11 open reading frame 21)
- C16orf54 (chromosome 16 open reading frame 54)
- CARD8 (caspase recruitment domain family member 8)
- CCDC200 (coiled-coil domain containing 200)
- CCDC62 (coiled-coil domain containing 62)
- CD244 (CD244 molecule)
- CD33 (CD33 molecule)
- CD84 (CD84 molecule)
- CD96 (CD96 molecule)
- CDK6 (cyclin dependent kinase 6)
- CERKL (CERK like autophagy regulator)
- CHST12 (carbohydrate sulfotransferase 12)
- CNTRL (centriolin)
- CSF3R (colony stimulating factor 3 receptor)
- CTSW (cathepsin W)
- DENND3 (DENN domain containing 3)
- DNAH1 (dynein axonemal heavy chain 1)
- DOCK2 (dedicator of cytokinesis 2)
- DOCK8 (dedicator of cytokinesis 8)
- DOK3 (docking protein 3)
- EBLN2 (endogenous Bornavirus like nucleoprotein 2)
- ETV6 (ETS variant transcription factor 6)
- FAM117A (family with sequence similarity 117 member A)
- FAM186B (family with sequence similarity 186 member B)
- GAB3 (GRB2 associated binding protein 3)
- GAPT (GRB2 binding adaptor protein, transmembrane)
- GFI1 (growth factor independent 1 transcriptional repressor)
- GOLGA8H (golgin A8 family member H)
- GOLGA8K (golgin A8 family member K)
- GOLGA8N (golgin A8 family member N)
- GOLGA8O (golgin A8 family member O)
- GOLGA8Q (golgin A8 family member Q)
- GOLGA8R (golgin A8 family member R)
- GOLGA8T (golgin A8 family member T)
- GPR174 (G protein-coupled receptor 174)
- HSH2D (hematopoietic SH2 domain containing)
- IKZF1 (IKAROS family zinc finger 1)
- INPP5D (inositol polyphosphate-5-phosphatase D)
- ITGA4 (integrin subunit alpha 4)
- KMT2D (lysine methyltransferase 2D)
- LINGO3 (leucine rich repeat and Ig domain containing 3)
- LRRC37A (leucine rich repeat containing 37A)
- LRRC37B (leucine rich repeat containing 37B)
- LYL1 (LYL1 basic helix-loop-helix family member)
- MACROH2A1 (macroH2A.1 histone)
- MIS18BP1 (MIS18 binding protein 1)
- MPHOSPH9 (M-phase phosphoprotein 9)
- MPO (myeloperoxidase)
- MYB (MYB proto-oncogene, transcription factor)
- NCKAP1L (NCK associated protein 1 like)
- NFE2 (nuclear factor, erythroid 2)
- NKTR (natural killer cell triggering receptor)
- NLRC3 (NLR family CARD domain containing 3)
- NPIPB5 (nuclear pore complex interacting protein family member B5)
- NPIPB6 (nuclear pore complex interacting protein family member B6)
- NPIPB8 (nuclear pore complex interacting protein family member B8)
- NPIPB9 (nuclear pore complex interacting protein family member B9)
- NRROS (negative regulator of reactive oxygen species)
- NUTM2G (NUT family member 2G)
- OGT (O-linked N-acetylglucosamine (GlcNAc) transferase)
- P2RX1 (purinergic receptor P2X 1)
- P2RY8 (P2Y receptor family member 8)
- PARVG (parvin gamma)
- PIK3R6 (phosphoinositide-3-kinase regulatory subunit 6)
- PIKFYVE (phosphoinositide kinase, FYVE-type zinc finger containing)
- PLCB2 (phospholipase C beta 2)
- PRAM1 (PML-RARA regulated adaptor molecule 1)
- PRSS57 (serine protease 57)
- RAB37 (RAB37, member RAS oncogene family)
- RAB44 (RAB44, member RAS oncogene family)
- RASGRP2 (RAS guanyl releasing protein 2)
- RGL4 (ral guanine nucleotide dissociation stimulator like 4)
- RGS18 (regulator of G protein signaling 18)
- S100Z (S100 calcium binding protein Z)
- SEC31B (SEC31 homolog B, COPII component)
- SEPTIN6 (septin 6)
- SLC22A16 (solute carrier family 22 member 16)
- SPDYE21 (speedy/RINGO cell cycle regulator family member E21)
- SPDYE6 (speedy/RINGO cell cycle regulator family member E6)
- SPDYE8 (speedy/RINGO cell cycle regulator family member E8)
- SPDYE9 (speedy/RINGO cell cycle regulator family member E9)
- SPN (sialophorin)
- TEC (tec protein tyrosine kinase)
- TEX52 (testis expressed 52)
- TSPAN32 (tetraspanin 32)
- TSSK4 (testis specific serine kinase 4)
- VSTM1 (V-set and transmembrane domain containing 1)
- ZNF169 (zinc finger protein 169)
- ZNF70 (zinc finger protein 70)
- ZNF852 (zinc finger protein 852)

Gene list: LINC00539
